congenital disorder of glycosylation type IIl
Mus musculus, Alliance of Genome Resources disease annotations

A congenital disorder of glycosylation type II that has material basis in an autosomal recessive mutation of the COG6 gene on chromosome 13q14.11.

Identifier: DOID:0070264
Synonyms: CDG2L; CDG IIl; CDGIIl; CDG syndrome type IIL; COG6-CGD; COG6-CONGENITAL DISORDER OF GLYCOSYLATION
Parent terms: is a congenital disorder of glycosylation type II; is a autosomal recessive disease
Evidence codes: IEA electronic annotation

Associated genes (1):
- Cog6 (component of oligomeric golgi complex 6): implicated via orthology, IEA based on COG6 (Hsa)
